cell division site
Schizosaccharomyces pombe, Gene Ontology annotations

The eventual plane of cell division (also known as cell cleavage or cytokinesis) in a dividing cell. In Eukaryotes, the cleavage apparatus, composed of septin structures and the actomyosin contractile ring, forms along this plane, and the mitotic, or meiotic, spindle is aligned perpendicular to the division plane. In bacteria, the cell division site is generally located at mid-cell and is the site at which the cytoskeletal structure, the Z-ring, assembles.

Identifier: GO:0032153
Synonyms: cell division plane
Parent terms: is a cellular anatomical structure
Child terms with annotated genes: equatorial microtubule organizing center (12); division septum (46); actomyosin contractile ring (53); medial cortex (55); cleavage furrow (10); cleavage apparatus septin structure (12); medial membrane band (7); equatorial cell cortex (1)
Aspect: cellular component
Evidence codes: EXP inferred from experiment; HDA high-throughput direct assay; IBA biological aspect of ancestor; IDA direct assay; IEA electronic annotation; IPI physical interaction

Genes annotated directly (289):
- SPOM_SPCC965.13: is active in, HDA PMID:16823372
- trk1: is active in, HDA PMID:16823372
- sec73: is active in, HDA PMID:16823372
- orb6: is active in, IDA (existence overlaps mitotic cytokinesis) PMID:12646585; IDA (existence overlaps mitotic M phase) PMID:9636183
- cfh1: is active in, HDA PMID:16823372
- oca3: is active in, HDA PMID:16823372
- SPOM_SPBC19C2.10 (BAR adaptor protein): is active in, HDA PMID:16823372
- cnb1 (calcineurin regulatory subunit B): is active in, IDA PMID:23956092
- pom2: is active in, HDA PMID:16823372
- irs4: is active in, HDA PMID:16823372
- sts5: is active in, HDA PMID:16823372
- apm3: is active in, HDA PMID:16823372
- sec74: is active in, HDA PMID:16823372
- alp4: is active in, HDA PMID:16823372
- sec6: is active in, IDA (existence overlaps mitotic M phase) PMID:11854409; IDA PMID:21652630; IDA PMID:25724972
- uds1: is active in, HDA PMID:16823372
- pob1: is active in, IDA PMID:12206652; HDA PMID:16823372
- rho2: is active in, IDA PMID:9405296
- csc1: is active in, HDA PMID:16823372
- cdc24: is active in, HDA PMID:16823372
- alp6: is active in, HDA PMID:16823372
- SPOM_SPAC16A10.01: is active in, HDA PMID:16823372
- tts1: is active in, IDA (existence overlaps mitotic M phase) PMID:20434336; IDA (existence overlaps mitotic cell cycle phase) PMID:8873452
- rgf3: is active in, IDA PMID:16324155; IDA (existence overlaps mitotic intra-S DNA damage checkpoint signaling) PMID:24478458; IDA (existence overlaps mitotic anaphase B) PMID:25473118; IDA PMID:26702831; 2 more | located in, IEA
- aip1: is active in, HDA PMID:16823372
- ucp3: is active in, HDA PMID:16823372
- SPOM_SPCC330.07C: is active in, HDA PMID:16823372
- myo52: is active in, IDA PMID:11359928; IDA PMID:16421926; HDA PMID:16823372; IDA PMID:23051734
- SPOM_SPBC1604.16C (G-patch type RNA-binding protein): is active in, HDA PMID:16823372
- ssp1: is active in, IDA (existence overlaps cellular response to stress) PMID:10233158; IDA (existence overlaps cellular response to salt stress) PMID:24451546
- SPOM_SPBC1198.03C: is active in, HDA PMID:16823372
- sec5: is active in, HDA PMID:16823372
- cog3: is active in, HDA PMID:16823372
- cat1: is active in, IDA PMID:23934889
- ppk16: is active in, HDA PMID:16823372
- spn3: is active in, HDA PMID:16823372; IBA
- mug72: is active in, HDA PMID:10759889; HDA PMID:16823372
- oca2: is active in, HDA PMID:16823372
- naa40: is active in, HDA PMID:16823372
- psy1: is active in, IDA (existence overlaps single-celled organism vegetative growth phase) PMID:11739793; IDA (existence overlaps mitotic cell cycle phase) PMID:21832151; IDA (existence overlaps mitotic M phase) PMID:27082518
- snf30: is active in, HDA PMID:16823372
- SPOM_SPAC18B11.03C (N-acetyltransferase): is active in, HDA PMID:16823372
- sec8 (exocyst complex subunit Exo4): is active in, IDA (existence overlaps mitotic M phase) PMID:11854409; HDA PMID:16823372; IDA PMID:21652630
- chr4: is active in, HDA PMID:16823372
- mso1: is active in, HDA PMID:16823372
- SPOM_SPAC607.06C: is active in, HDA PMID:16823372
- cog6 (COG complex subunit Cog6): is active in, HDA PMID:16823372
- acp1 (F-actin-capping protein alpha subunit): is active in, HDA PMID:16823372
- pal1: is active in, IDA PMID:15975911
- yop1: is active in, IDA (existence overlaps mitotic M phase) PMID:20434336; IDA (existence overlaps mitotic cell cycle phase) PMID:8873452
- btn1 (battenin CLN3 family protein): is active in, IDA (existence overlaps cellular response to heat) PMID:18346214
- ync13: is active in, HDA PMID:16823372; EXP (existence overlaps mitotic anaphase B) PMID:30044717; IDA PMID:41144523
- ppk11: is active in, HDA PMID:16823372; IDA (existence overlaps mitotic anaphase B) PMID:20826805; IDA (existence overlaps mitotic cytokinesis) PMID:20826805
- nup131: is active in, HDA PMID:16823372
- stg1: is active in, HDA PMID:16823372
- sec3: is active in, HDA PMID:16823372; HDA (existence overlaps mitotic cell cycle phase) PMID:22146723; EXP PMID:22768263; IDA (existence overlaps actomyosin contractile ring contraction) PMID:22891673; 1 more
- par2: is active in, IDA PMID:10757751; HDA PMID:16823372
- cmr2: is active in, HDA PMID:16823372
- gaf1: is active in, HDA PMID:16823372
- crb3: is active in, HDA PMID:16823372
- pck1: is active in, HDA PMID:16823372
- nod1: is active in, HDA PMID:16823372; HDA (existence overlaps mitotic cell cycle phase) PMID:22146723
- arp3: is active in, IDA (existence overlaps cytokinesis) PMID:8978671; IDA PMID:9765059
- rga8 (putatiRho-type GTPase-activating protein Rga8): is active in, IDA (existence overlaps mitotic cell cycle phase) PMID:14506270; IBA | located in, IEA
- spa2: is active in, HDA PMID:16823372; IDA PMID:26702831
- fus1: is active in, HDA PMID:16823372
- mug33: is active in, HDA PMID:16823372; IDA (existence overlaps mitotic M phase) PMID:21652630; IBA
- tco89: is active in, HDA PMID:16823372
- rga2: is active in, HDA PMID:16823372 | located in, IEA
- adf1: is active in, HDA PMID:16823372
- SPOM_SPAPB1A10.08: is active in, HDA PMID:16823372
- gef1: is active in, IDA PMID:12972551; HDA PMID:16823372; IDA (existence overlaps mitotic M phase) PMID:31719163
- knk1: is active in, HDA PMID:16823372
- csr103: is active in, HDA PMID:16823372
- slp1: is active in, HDA PMID:16823372
- apm4: is active in, HDA PMID:16823372; IDA PMID:26749213
- sec10: is active in, IDA (existence overlaps mitotic M phase) PMID:11854409; HDA PMID:16823372; IDA PMID:21652630
- ght6: is active in, HDA PMID:16823372
- rsp1: is active in, HDA PMID:16823372
- set9: is active in, HDA PMID:16823372
- rad24: is active in, IDA (existence overlaps mitotic cell cycle phase) PMID:16085489; HDA PMID:16823372; IDA PMID:24478458
- mug93: is active in, HDA PMID:16823372
- myo51: is active in, IDA PMID:23051734
- ubp9: is active in, HDA PMID:16823372; HDA PMID:20838651
- etd1: is active in, HDA PMID:16823372
- osh41: is active in, HDA PMID:16823372
- abp1 (cofilin/tropomyosin family protein abp1): is active in, HDA PMID:16823372
- syj1: is active in, HDA PMID:16823372
- sro7: is active in, HDA PMID:16823372
- pun1: is active in, HDA PMID:16823372
- dma1: is active in, IDA (existence overlaps mitotic metaphase) PMID:12479804; IDA (existence overlaps mitotic anaphase A) PMID:12479804; HDA PMID:16823372; IDA (existence overlaps mitotic M phase) PMID:29975113
- its3: is active in, IDA PMID:10950958
- gef2 (RhoGEF Gef2): is active in, HDA PMID:16823372 | located in, IEA
- sec1: is active in, HDA PMID:16823372
- trs8501: is active in, HDA PMID:16823372
- aly3 (arrestin-related substrate adaptor Aly3): is active in, HDA PMID:16823372
- cdc15: is active in, HDA PMID:16823372; IDA PMID:25428987; IDA PMID:26702831; IDA (existence overlaps mitotic M phase) PMID:7634333; 2 more
- dal51: is active in, HDA PMID:16823372
- apl1: is active in, IDA PMID:26749213
- rho3: is active in, IDA PMID:24947517; EXP PMID:25411334
- sid2 (serine/threonine protein kinase (NDR family) Sid2): is active in, IDA (existence overlaps mitotic actomyosin contractile ring contraction) PMID:10459013
- bzz1: is active in, HDA PMID:16823372
- myo2: is active in, IDA PMID:12186944; IDA PMID:26702831
- twf1: is active in, HDA PMID:16823372
- zds1: is active in, HDA PMID:16823372
- trp663: is active in, IDA PMID:21811607
- git1: is active in, HDA PMID:16823372
- mug110: is active in, HDA PMID:16823372
- fic1: is active in, HDA PMID:16823372; IDA PMID:26702831
- utp21: is active in, HDA PMID:16823372
- rga6: is active in, IDA PMID:26960792 | located in, IEA
- SPOM_SPBC15C4.04C (amino-acid permease): is active in, HDA PMID:16823372
- dnm1: is active in, IDA (existence overlaps mitotic M phase) PMID:19373772
- cog4: is active in, HDA PMID:16823372
- apm1: is active in, HDA PMID:16823372
- ubp4: is active in, HDA PMID:20838651
- mor2: is active in, IDA (existence overlaps mitotic M phase) PMID:12234926; HDA PMID:16823372; IBA
- SPOM_SPAC2E12.03C: is active in, HDA PMID:16823372
- pep3: is active in, HDA PMID:16823372
- sec2 (guanyl-nucleotide exchange factor Sec2): is active in, HDA PMID:16823372
- dip1: is active in, HDA PMID:16823372
- gef3 (RhoGEF for Cdc42/Rho3/Rho4 (Gef3)): is active in, HDA PMID:16823372
- cdc8: is active in, IDA PMID:9765059
- tea3: is active in, IDA (existence overlaps mitotic anaphase) PMID:12007420
- rtn1: is active in, IDA (existence overlaps mitotic M phase) PMID:20434336; IDA (existence overlaps mitotic cell cycle phase) PMID:8873452
- tea4: is active in, IDA PMID:25720772
- sog2: is active in, HDA PMID:16823372; IDA PMID:23394829; IDA PMID:23649273
- ypp1: is active in, HDA PMID:16823372
- ras1: is active in, IDA PMID:9514947
- bet4: is active in, HDA PMID:16823372
- rng10: is active in, HDA PMID:16823372; IDA (existence overlaps mitotic anaphase B) PMID:27168121; IDA (existence overlaps mitotic M phase) PMID:27385337; IDA PMID:41144523
- fsh2: is active in, HDA PMID:16823372
- SPOM_SPBC18H10.05: is active in, HDA PMID:16823372
- pom1: is active in, IDA PMID:12206652; IDA PMID:22174761; EXP (existence overlaps mitotic interphase) PMID:24047646
- bgs4: is active in, IDA PMID:26702831; IDA PMID:27974503
- bbc1: is active in, HDA PMID:16823372
- SPOM_SPBP4H10.14C: is active in, HDA PMID:16823372
- spo20: is active in, IDA PMID:11294895; IDA (existence overlaps mitotic M phase) PMID:11294895
- pub2: is active in, IDA PMID:18418059
- ath1: is active in, HDA PMID:16823372
- lsb6: is active in, HDA PMID:16823372
- mob1 (Sid2-Mob1 kinase complex regulatory subunit Mob1): is active in, IPI with sid2 (existence overlaps mitotic anaphase) PMID:10837231; IDA (existence overlaps telophase) PMID:15933715; HDA PMID:16823372
- SPOM_SPAC18B11.11: is active in, HDA PMID:16823372
- rga9: is active in, IBA | located in, IEA
- SPOM_SPAC4H3.01: is active in, HDA PMID:16823372
- mto2: is active in, HDA PMID:16823372
- pdk1: is active in, HDA PMID:16823372
- nnk1: is active in, IDA PMID:15821139
- shk1: is active in, IDA PMID:11972773; HDA PMID:16823372; IDA (existence overlaps mitotic metaphase) PMID:19029336; IDA (existence overlaps mitotic telophase) PMID:19029336
- SPOM_SPBC15C4.06C: is active in, HDA PMID:16823372
- spn1: is active in, IDA PMID:41171630; IBA
- vma8 (V-type ATPase V1 subunit D): is active in, HDA PMID:16823372
- mug166: is active in, HDA PMID:16823372
- tco1: is active in, HDA PMID:16823372
- glm1: is active in, HDA PMID:16823372
- arc2: is active in, HDA PMID:16823372
- arc3 (ARP2/3 actin-organizing complex subunit Arc21): is active in, HDA PMID:16823372
- rid1: is active in, HDA PMID:16823372
- ppb1: is active in, HDA PMID:16823372; IDA PMID:23956092
- gas1: is active in, IDA PMID:21124977
- opy1: is active in, HDA PMID:16823372
- uvi15: is active in, HDA PMID:16823372
- hhp1 (serine/threonine protein kinase (CK1 family) Hhp1): is active in, HDA PMID:16823372; IDA PMID:24055157; IDA (existence overlaps mitotic cytokinesis) PMID:29742018
- ede1 (EPS15 repeat-containing family actin cortical patch component protein): is active in, IDA PMID:30044717
- utp6: is active in, HDA PMID:16823372
- scd2: is active in, HDA PMID:16823372; IDA (existence overlaps mitotic M phase) PMID:31719163
- urk1: is active in, HDA PMID:16823372
- chs2: is active in, HDA PMID:16823372
- tea1: is active in, IDA PMID:15936270; HDA PMID:16823372; IDA PMID:26525038
- cut20: is active in, HDA PMID:16823372
- alx1: is active in, HDA PMID:16823372
- rga4: is active in, IBA | located in, IEA
- art1: is active in, IDA (existence overlaps mitotic anaphase B) PMID:25473118
- cdc4: is active in, HDA PMID:16823372
- nak1: is active in, IDA PMID:15821139; IDA (existence overlaps mitotic cytokinesis) PMID:16096637; IDA (existence overlaps mitotic telophase) PMID:23394829
- ptn1: is active in, IDA PMID:15249580
- mug137: is active in, HDA PMID:16823372
- ste20 (target of rapamycin complex 2 subunit ste20): is active in, HDA PMID:16823372
- rga7: is active in, HDA PMID:16823372; IDA PMID:25720772; IDA PMID:41144523; IBA | located in, IEA
- arf6: is active in, IDA PMID:18060866; IDA (existence overlaps mitotic cytokinesis) PMID:34958661
- ebs1 (EST1 family protein): is active in, HDA PMID:16823372
- bgs3: is active in, IDA PMID:27974503
- gdi1: is active in, HDA PMID:16823372
- par1: is active in, IDA PMID:10757751; HDA PMID:16823372
- cki3: is active in, IDA PMID:26525038
- mub1: is active in, HDA PMID:16823372
- dsk1: is active in, IDA (existence overlaps mitotic M phase) PMID:16823372
- mug8: is active in, HDA PMID:16823372
- rga3: is active in, HDA PMID:10759889; HDA PMID:16823372; IDA PMID:30279276; IBA | located in, IEA
- rho4: is active in, EXP PMID:25411334
- pit1: is active in, HDA PMID:16823372
- pos1 (protein Pos1): is active in, IDA PMID:25428987
- psl1: is active in, HDA PMID:16823372
- mam1: is active in, HDA PMID:16823372
- mug30 (ubiquitin-protein ligase E3): is active in, HDA PMID:16823372
- SPOM_SPAPB17E12.09: is active in, HDA PMID:16823372
- pal2: is active in, HDA PMID:16823372
- act1: is active in, HDA PMID:16823372
- apl3: is active in, IDA PMID:26749213
- ecm33: is active in, IDA PMID:24454826
- rad25: is active in, HDA PMID:16823372
- aly2: is active in, HDA PMID:16823372
- mcs4: is active in, HDA PMID:16823372
- clp1: is active in, IDA (existence overlaps mitotic M phase) PMID:11448769
- cdc42 (Rho family GTPase Cdc42): is active in, IDA PMID:10961446; IDA PMID:25837586; IDA PMID:26941334; IDA (existence overlaps mitotic anaphase) PMID:37039135
- adn3 (transcription factor Adn3): is active in, HDA PMID:16823372
- nuc2: is active in, HDA PMID:16823372
- rrn11: is active in, HDA PMID:16823372
- gpa2: is active in, HDA PMID:16823372
- dis2: is active in, IDA (existence overlaps mitotic anaphase) PMID:17895368
- ptr2: is active in, IDA PMID:22226946
- pex8: is active in, HDA PMID:16823372
- SPOM_SPBC19C7.04C: is active in, HDA PMID:16823372
- hhp2: is active in, IDA PMID:24055157; IDA (existence overlaps mitotic cytokinesis) PMID:29742018
- inp2: is active in, HDA PMID:16823372
- klp8: is active in, HDA PMID:16823372
- fim1: is active in, IDA PMID:11694585
- pxl1: is active in, HDA PMID:16823372; IDA PMID:26702831
- rsn1: is active in, HDA PMID:16823372
- cds1: is active in, HDA PMID:16823372
- mod5: is active in, HDA PMID:16823372; IDA PMID:25720772
- cfh2: is active in, HDA PMID:16823372; IBA
- pmk1: is active in, HDA PMID:16823372
- inp53: is active in, HDA PMID:16823372
- psd3: is active in, HDA PMID:16823372
- trs120: is active in, HDA PMID:16823372
- acp2: is active in, IDA PMID:15743909; HDA PMID:16823372
- dal52: is active in, HDA PMID:16823372
- cnt6: is active in, HDA PMID:16823372
- SPOM_SPAPB1A10.13: is active in, HDA PMID:16823372
- SPOM_SPBC25B2.10: is active in, HDA PMID:16823372
- fet4: is active in, HDA PMID:16823372
- kin1: is active in, HDA PMID:16823372; IDA (existence overlaps mitotic anaphase B) PMID:19597328
- arc1: is active in, HDA PMID:16823372
- end4: is active in, IDA PMID:15975911; IDA (existence overlaps mitotic M phase) PMID:37831774
- sst2 (AMSH-like ubiquitin-specific protease): is active in, HDA PMID:20838651
- syb1: is active in, IDA (existence overlaps mitotic M phase) PMID:27082518
- syt22: is active in, IDA PMID:25720772
- SPOM_SPBP8B7.26: is active in, HDA PMID:16823372
- SPOM_SPAC8C9.04: is active in, HDA (existence overlaps mitotic cell cycle phase) PMID:22146723
- SPOM_SPAC24B11.07C: is active in, HDA PMID:16823372
- taf2: is active in, HDA PMID:16823372
- rga1: is active in, HDA PMID:16823372 | located in, IEA
- mid2: is active in, HDA PMID:16823372
- bun107: is active in, HDA PMID:10759889; HDA PMID:16823372; HDA PMID:20838651
- mkh1: is active in, HDA PMID:16823372
- pfd5: is active in, IDA PMID:11683500
- pmo25: is active in, IDA (existence overlaps mitotic cytokinesis) PMID:16096637; IDA (existence overlaps mitotic cytokinesis) PMID:16325501; HDA PMID:16823372; IDA PMID:20826805
- SPOM_SPBC215.01 (GTPase-activating protein): is active in, HDA PMID:16823372
- asi1: is active in, HDA PMID:16823372
- rho1: is active in, IDA (existence overlaps mitotic anaphase) PMID:37039135
- rho5: is active in, IDA (existence overlaps mitotic anaphase) PMID:16146630
- pma2: is active in, HDA PMID:16823372
- rgf1: is active in, IDA (existence overlaps mitotic anaphase) PMID:37039135; IBA
- tna1 (nicotinic acid plasma membrane transporter): is active in, HDA PMID:16823372
- pck2: is active in, HDA PMID:16823372
- cyk3: is active in, HDA PMID:16823372
- for3: is active in, IDA (existence overlaps mitotic M phase) PMID:15184402; IDA (existence overlaps mitotic M phase) PMID:15809031; IDA PMID:23051734
- cam1: is active in, IDA PMID:9264467; IDA (existence overlaps mitotic M phase) PMID:9635188
- nrf1: is active in, IDA PMID:10628977
- byr1: is active in, IDA PMID:11683500
- SPOM_SPBC36.11 (uncharacterized protein): is active in, HDA PMID:16823372
- myo1 (myosin I myo1): is active in, IDA (existence overlaps mitotic M phase) PMID:11260263; IDA PMID:26345368
- mak1: is active in, HDA PMID:16823372
- atg2402: is active in, HDA PMID:16823372
- bch1: is active in, HDA PMID:16823372
- spn4: is active in, HDA PMID:16823372; IBA
- mug113: is active in, HDA PMID:16823372
- mug170: is active in, HDA PMID:16823372
- mob2: is active in, IDA (existence overlaps mitotic cytokinesis) PMID:12456722; HDA PMID:16823372
- brx1: is active in, HDA PMID:16823372
- exo70 (exocyst complex subunit Exo70): is active in, IDA (existence overlaps mitotic M phase) PMID:11854409
- ags1: is active in, IDA PMID:22891259; IDA PMID:27974503
- nif1: is active in, HDA PMID:16823372; EXP (existence overlaps mitotic interphase) PMID:24047646; IBA
- grh1: is active in, HDA PMID:16823372
- smi1: is active in, HDA PMID:16823372; IDA PMID:34910579
- sbg1: is active in, IDA (existence overlaps mitotic anaphase B) PMID:27898700; IDA (existence overlaps mitotic telophase) PMID:27898700
- mac1: is active in, HDA PMID:16823372; IBA
- pof6: is active in, IDA PMID:12511573
- SPOM_SPCC757.11C: is active in, HDA PMID:16823372
- myp2: is active in, IDA PMID:9398685
- alp1: is active in, HDA PMID:16823372
- scd1: is active in, IDA PMID:12972551; HDA PMID:16823372; IDA (existence overlaps mitotic M phase) PMID:31719163 | located in, IEA
- bud6 (actin-interacting protein 3): is active in, IDA (existence overlaps mitotic M phase) PMID:15184402
- bgs1 (primary septum and spore wall linear 1,3-beta-glucan synthase catalytic subunit Bgs1): is active in, IDA PMID:16421926; IDA PMID:22891259; IDA PMID:26702831; IDA (existence overlaps mitotic M phase) PMID:27082518; 1 more
- shd1: is active in, HDA PMID:16823372
- bun62: is active in, HDA PMID:20838651
- cdc12: is active in, IDA (existence overlaps mitotic M phase) PMID:10469572; HDA PMID:16823372; IDA PMID:26702831
- cdr1: is active in, HDA PMID:16823372

Genes annotated directly: is active in, IBA (7):
- imp2 (F-BAR domain protein Imp2)
- rgf2 (RhoGEF for Rho1 Rgf2)
- spn2 (septin spn2)
- spn5 (meiotic septin Spn5)
- spn6 (septin Spn6)
- spn7 (meiotic septin Spn7)
- syp1 (cytoskeletal protein Syp1)

Genes annotated directly: located in, IEA (5):
- gap1 (GTPase-activating protein Gap1)
- mug10 (Rho guanine nucleotide exchange factor)
- rga10 (Rho-type GTPase-activating protein)
- rga5 (Rho-type GTPase-activating protein Rga5)
- rng2 (IQ motif containing GTPase activating protein)

Shown not to apply (6):
- scs22 (VAMP/synaptobrevin-associated protein family protein): is active in, IDA PMID:39239853
- pik1 (1-phosphatidylinositol 4-kinase Pik1): is active in, EXP PMID:37815455
- tcb1 (tricalbin, C2 domain protein (phospholipid binding) ER-plasma membrane tethering protein Tcb1): is active in, IDA PMID:39239853
- ltc2 (BAR and PH domain-containing protein): is active in, IDA PMID:39239853
- hob2 (protein hob2): is active in, IDA PMID:39239853
- duc1 (protein duc1): is active in, IDA PMID:39239853

Further genes annotated to more specific terms (42):
sec24, cdr2, ain1, gfh1, cdc3, cmk2, alp16, rng9, blt1, ypt3, eng1, crn1, mzt1, gtb1, exg2, cka1, mid1, arp2, dnf1, vrp1, cta3, rng3, hob3, pkd2, hob1,
pek1, mod21, alp7, wsp1, rng8, exg1, thi9, meu17, paa1, cap1, gas2, cam2, smc5, rlc1, ase1, mto1, wee1
